Organism: Homo sapiens
Source: DSigDB
Evidence: approved drug, PubChem bioassay activity

Targets (9):
- CYP1A2 (cytochrome P450 family 1 subfamily A member 2)
- CYP2C19 (cytochrome P450 family 2 subfamily C member 19)
- CYP2C9 (cytochrome P450 family 2 subfamily C member 9)
- CYP2D6 (cytochrome P450 family 2 subfamily D member 6 (gene/pseudogene))
- CYP3A4 (cytochrome P450 family 3 subfamily A member 4): IC50 0.15 uM; IC50 0.4 uM
- SLC47A1 (solute carrier family 47 member 1): IC50 1.7 uM; IC50 1.9 uM; IC50 7.8 uM
- SLC47A2 (solute carrier family 47 member 2): IC50 7.8 uM
- TACR2 (tachykinin receptor 2): IC50 5.101 uM
- TBXAS1 (thromboxane A synthase 1): IC50 1.851 uM

Compound: indinavir
